tyrosine metabolic pathway
Homo sapiens, Rat Genome Database Pathway Ontology annotations

Those metabolic reactions involved in the synthesis, utilization and/or degradation of tyrosine - a non-essential amino acid produced from phenylalanine and a precursor of thyroid hormones, catecholamines and melanin. Along with phenylalanine and tryptophan, it is one of the three aromatic amino acids.

Identifier: PW:0000052
Parent terms: is a hydrophobic amino acid metabolic pathway; is a amino acid metabolic pathway (KEGG)
Evidence codes: EXP inferred from experiment; IEA electronic annotation

Genes annotated directly (2):
- AOC1 (amine oxidase copper containing 1): EXP from SMPDB
- HAAO (3-hydroxyanthranilate 3,4-dioxygenase): EXP from SMPDB

Genes annotated directly: EXP from SMPDB; IEA from KEGG (16):
- ADH1A (alcohol dehydrogenase 1A (class I), alpha polypeptide)
- ALDH3A1 (aldehyde dehydrogenase 3 family member A1)
- COMT (catechol-O-methyltransferase)
- DBH (dopamine beta-hydroxylase)
- DCT (dopachrome tautomerase)
- DDC (dopa decarboxylase)
- FAH (fumarylacetoacetate hydrolase)
- GOT1 (glutamic-oxaloacetic transaminase 1)
- GSTZ1 (glutathione S-transferase zeta 1)
- HGD (homogentisate 1,2-dioxygenase)
- HPD (4-hydroxyphenylpyruvate dioxygenase)
- MAOA (monoamine oxidase A)
- MIF (macrophage migration inhibitory factor)
- PNMT (phenylethanolamine N-methyltransferase)
- TAT (tyrosine aminotransferase)
- TYR (tyrosinase)

Genes annotated directly: IEA from KEGG (25):
METTL2B, ADH1C, AOC2, ADH7, METTL6, TYRP1, ALDH1A3, AOC3, GOT2, ADH6, HEMK1, LCMT2, AOX1, ADH1B, ADH5, IL4I1, ALDH3B1, ADH4, MAOB, TPO, ALDH3B2, BUD23, LCMT1, TRMT11, TH
